Organism: Danio rerio
Source: Gene Ontology annotations
Aspect: molecular function
Evidence codes: IBA biological aspect of ancestor; IEA electronic annotation; ISS sequence or structural similarity

Genes annotated directly (5):
- got2a (glutamic-oxaloacetic transaminase 2a, mitochondrial): enables, IEA; ISS
- aadat (aminoadipate aminotransferase): enables, IEA
- kyat1 (kynurenine aminotransferase 1): enables, IEA; IBA
- kyat3.2 (kynurenine aminotransferase 3, tandem duplicate 2): enables, IEA; ISS; IBA
- kyat3.1 (kynurenine aminotransferase 3, tandem duplicate 1): enables, IEA; IBA

GO term: L-kynurenine:2-oxoglutarate transaminase activity
Catalysis of the reaction: 2-oxoglutarate + L-kynurenine = H2O + kynurenate + L-glutamate. The product 4-(2-aminophenyl)-2,4-dioxobutanoate is converted into kynurenate by a spontaneous reaction. Also acts on 3-hydroxykynurenine to form xanthurenate.
Identifier: GO:0016212
Synonyms: kynurenine-oxoglutarate aminotransferase activity; kynurenine-oxoglutarate transaminase activity
Parent terms: is a transaminase activity
